# episodic ataxia type 2

Organism: Drosophila melanogaster
Source: Alliance of Genome Resources disease annotations
Evidence codes: IEA electronic annotation

An episodic ataxia that is characterized by periodic ataxia and nystagmus, and has material basis in autosomal dominant inheritance of mutation in the calcium channel gene CACNA1A.

Associated genes (1):
- cac (cacophony): implicated via orthology, IEA based on CACNA1A (Hsa), Cacna1a (Mmu)

Identifier: DOID:0050990
Synonyms: acetazolamide-responsive episodic ataxia syndrome; Acetazolamide-Responsive Hereditary Paroxysmal Cerebellar Ataxia; APCA; Ataxia, Familial Paroxysmal; CAPA; Cerebellar ataxia, paroxysmal, Acetazolamide-responsive
Parent terms: is a episodic ataxia; is a pathologic nystagmus
